# FASTKD1

Organism: Homo sapiens
Source: Enrichr library BioPlex 2017
Set type: proteins that physically interact with the named protein or belong to its complex
Resource: http://bioplex.hms.harvard.edu/

Genes (15):
- APLNR (apelin receptor)
- ARL13B (ARF like GTPase 13B)
- BSG (basigin (Ok blood group))
- CHRM3 (cholinergic receptor muscarinic 3)
- CLEC2D (C-type lectin domain family 2 member D)
- FAM174A (family with sequence similarity 174 member A)
- KIR2DS2 (killer cell immunoglobulin like receptor, two Ig domains and short cytoplasmic tail 2)
- LAMP3 (lysosome associated membrane protein 3)
- LPAR4 (lysophosphatidic acid receptor 4)
- MAS1 (MAS1 proto-oncogene, G protein-coupled receptor)
- NPY2R (neuropeptide Y receptor Y2)
- OPRM1 (opioid receptor mu 1)
- SCN2B (sodium voltage-gated channel beta subunit 2)
- SPDEF (SAM pointed domain containing ETS transcription factor)
- VIPR2 (vasoactive intestinal peptide receptor 2)
